Gene set: Anosmia
Species: Homo sapiens
Database: Enrichr library DisGeNET
Set type: genes associated with a disease
Resource: https://www.disgenet.org

Genes (38):
- ANOS1 (anosmin 1)
- APOE (apolipoprotein E)
- ARSL (arylsulfatase L)
- ATP13A2 (ATPase cation transporting 13A2)
- BBS2 (Bardet-Biedl syndrome 2)
- CCDC141 (coiled-coil domain containing 141)
- CHD7 (chromodomain helicase DNA binding protein 7)
- CNGA2 (cyclic nucleotide gated channel subunit alpha 2)
- DNAI1 (dynein axonemal intermediate chain 1)
- DUSP6 (dual specificity phosphatase 6)
- FEZF1 (FEZ family zinc finger 1)
- FGF17 (fibroblast growth factor 17)
- FGF8 (fibroblast growth factor 8)
- FGFR1 (fibroblast growth factor receptor 1)
- FLRT3 (fibronectin leucine rich transmembrane protein 3)
- GNRH1 (gonadotropin releasing hormone 1)
- GNRHR (gonadotropin releasing hormone receptor)
- HESX1 (HESX homeobox 1)
- HS6ST1 (heparan sulfate 6-O-sulfotransferase 1)
- IL17RD (interleukin 17 receptor D)
- KISS1R (KISS1 receptor)
- LPAR1 (lysophosphatidic acid receptor 1)
- LRRK2 (leucine rich repeat kinase 2)
- MFN2 (mitofusin 2)
- NSMF (NMDA receptor synaptonuclear signaling and neuronal migration factor)
- PEX7 (peroxisomal biogenesis factor 7)
- PHYH (phytanoyl-CoA 2-hydroxylase)
- PROK2 (prokineticin 2)
- PROKR2 (prokineticin receptor 2)
- SCN9A (sodium voltage-gated channel alpha subunit 9)
- SEMA3A (semaphorin 3A)
- SEMA3E (semaphorin 3E)
- SEMA7A (semaphorin 7A (JohnMiltonHagen blood group))
- SMCHD1 (structural maintenance of chromosomes flexible hinge domain containing 1)
- SOX10 (SRY-box transcription factor 10)
- SPRY4 (sprouty RTK signaling antagonist 4)
- TACR3 (tachykinin receptor 3)
- WDR11 (WD repeat domain 11)
